Organism: Homo sapiens
Source: Harmonizome dataset HMDB Metabolites of Enzymes
Set type: metabolite
Association: protein-metabolite associations by manual literature curation
Measurement: association by literature curation

Genes (34):
- APOA1 (apolipoprotein A1)
- APOA4 (apolipoprotein A4)
- APOA5 (apolipoprotein A5)
- APOB (apolipoprotein B)
- APOC3 (apolipoprotein C3)
- APOE (apolipoprotein E)
- CD36 (CD36 molecule (CD36 blood group))
- CEL (carboxyl ester lipase)
- CES1 (carboxylesterase 1)
- CETP (cholesteryl ester transfer protein)
- CPT1A (carnitine palmitoyltransferase 1A)
- CPT1B (carnitine palmitoyltransferase 1B)
- CPT2 (carnitine palmitoyltransferase 2)
- DGAT1 (diacylglycerol O-acyltransferase 1)
- DGAT2 (diacylglycerol O-acyltransferase 2)
- LIPA (lipase A, lysosomal acid type)
- LIPC (lipase C, hepatic type)
- LIPE (lipase E, hormone sensitive type)
- LIPF (lipase F, gastric type)
- LIPG (lipase G, endothelial type)
- LPL (lipoprotein lipase)
- MGLL (monoglyceride lipase)
- MOGAT1 (monoacylglycerol O-acyltransferase 1)
- MOGAT2 (monoacylglycerol O-acyltransferase 2)
- MOGAT3 (monoacylglycerol O-acyltransferase 3)
- MTTP (microsomal triglyceride transfer protein)
- P4HB (prolyl 4-hydroxylase subunit beta)
- PLB1 (phospholipase B1)
- PNLIP (pancreatic lipase)
- PNLIPRP1 (pancreatic lipase related protein 1)
- PNLIPRP2 (pancreatic lipase related protein 2 (gene/pseudogene))
- PNPLA3 (patatin like domain 3, 1-acylglycerol-3-phosphate O-acyltransferase)
- PNPLA4 (patatin like domain 4, phospholipase and triacylglycerol lipase)
- SLC27A1 (solute carrier family 27 member 1)

Gene list: TG(18:3(6Z,9Z,12Z)/18:4(6Z,9Z,12Z,15Z)/20:2n6)
Link: http://www.hmdb.ca/metabolites/HMDB53182
